familial hemophagocytic lymphohistiocytosis 4
Xenopus tropicalis, Alliance of Genome Resources disease annotations

A hemophagocytic lymphohistiocytosis that has material basis in an autosomal recessive mutation of the STX11 gene on chromosome 6q24.2.

Identifier: DOID:0110924
Synonyms: FHL4; HLH4; HPLH4; STX11-RELATED CONDITION
Parent terms: is a autosomal recessive disease; is a Familial Hemophagocytic Lymphohistiocytoses
Evidence codes: IEA electronic annotation

Associated genes (1):
- stx11 (syntaxin 11): implicated via orthology, IEA based on STX11 (Hsa), Stx11 (Mmu)
